microRNA set: Immune System
Species: Mus musculus
Database: miEAA, miRWalk Organs mature

microRNAs (3):
mmu-miR-124-3p, mmu-miR-146a-5p, mmu-miR-155-5p
